697
Homo sapiens, Harmonizome dataset CCLE Cell Line Gene Expression Profiles

Human B cell precursor leukemia; established from the bone marrow of a 12-year-old boy with acute lymphoblastic leukemia (cALL) at relapse in 1979. (BRENDA Tissue and Enzyme Source Ontology, BTO_0001969)

Set type: cell line
Association: gene-cell line associations by differential expression of gene across cell lines
Measurement: gene expression by microarray

High expression (470):
PRR32, FBXW7, MEF2C, CCDC149, MSH6, MAP3K1, ZNF140, DRAXIN, WNT16, SCGB2B2, TEX26-AS1, CCNJ, KRTAP4-6, DMD, TRHDE, UBASH3B, FXN, EDEM1, IL12RB2, TPH2, SPAG6, PER3P1, PAPOLB, OR2B2, XRCC5,
NIN, ETV5, MAGI1, OR2B3, ARFGEF1, AMOT, LSM14B, DOCK10, ZCCHC7, CLEC14A, RCSD1, H2BC14, ATP2B2, ITGA8, ARL11, HCG22, GZMA, ZNF135, DNTT, CBFB, HMX2, ZNF501, KHDRBS1, LOC285889, DYRK3,
ALKAL2, LINC02909, ALDH9A1, RBM12, NRIP1, DDN, SPZ1, PARP1, RTF1, TAS2R16, LOC286370, SP3, TEC, OPALIN, LINC00305, DTL, FPGS, LRFN2, FUBP1, SFPQ, TARBP1, GZMK, IRAG2, ZNF678, MDM2,
MTOR, CMTM8, TRIM13, TTPA, MEFV, H2AC16, FOXL2, SMARCA5, AFF2, DAB1, WAPL, TAFA1, IGHV4-34, OR1J2, EPC1, MAPKAPK2, TUB, BUB3, RBM15B, H2BC3, QRSL1, SLC35E3, RORB, CBX5, MAD2L2,
SCCPDH, TOP2B, NFKB1, CIAO3, IL7R, IRX2, CPA6, NRG3, RCBTB1, GLT1D1, GARIN3, GPR52, SRSF1, PCSK6, ZNF254, EPHA3, ANKRD26P3, NT5C1B, PHACTR3, DLEU2, RABGAP1L, BLNK, MYLK2, MRAP, H4C1,
SUV39H2, CIMIP4, HMHB1, SH2D4B, H3C7, FLT1, APBB1IP, SRGAP3-AS2, SMARCC1, TMEM131L, FLI1, XPO1, HNRNPH1, SLC7A3, ZIK1, SORBS1, H3C11, CCND3, RAG2, EBF1, VIPR2, HPS4, LEF1, SYNE3, TYRO3P,
ODC1, H4C13, GDF11, HNRNPK, YLPM1, TENM4, LIN9, GABPB1, PBX1, LBX1, H2BC13, ZMYM4, PHF11, RAG1, ANKS1B, LRRC3B, VPREB1, LMNB1, SAFB, MGC34800, FAIM, MTCL1, DCHS2, HNRNPM, PCDH15,
CNKSR2, P2RY13, ZBED1, ABHD17B, CPSF6, SPIN1, TICRR, PGCKA1, MT1X, SRRD, NUSAP1, AMMECR1, LOC441179, AUTS2, LOC100128751, RUNX1, ZNF22, TCERG1L, LINC01148, ZNF549, NKAIN3, PBRM1, CTDSPL2, ZHX2, HCFC1,
URB2, SMURF1, ZNF43, KCNK12, APBA1, LINC00051, SETMAR, R3HDM1, ANKRD17, ERGIC1, ADAD1, KCNJ2, HAR1A, TLE4, CDK9, SHANK1, NCOA5, PPEF2, ZNF70, LOC100506858, CD1A, TERT, RMND5A, CELF2, EFCAB5,
PAIP2, CSTF2T, VPREB3, ST8SIA4, NADK2, KDM1A, CORO6, CAMK2A, BLK, ARHGEF15, FAM110D, ADAM1A, ZNF626, KCNJ12, SLAMF1, CCDC69, GK2, CCDC117, MEGF11, HNRNPCL1, MCM10, SKP2, CKAP5, INSR, ODF4,
MDM4, YPEL1, ZNF610, PSD3, BUB1B, NNT, ZNF681, HNRNPU, MYT1L, PLK4, RIC1, CETN1, KIF15, NUDT11, HASPIN, ZNF100, NOL11, GAB1, DESI2, CACHD1, NTSR2, ATAD2B, EXOSC2, NTN1, RPRML,
STK39, ISM1, PRNT, KLF12, TBC1D31, TAS2R8, IGLL1, ZBED4, DNAJC9-AS1, SEPTIN11, CMTM2, KDM3B, NPY, THSD7B, STK38, SERBP1, ADAMTS18, GPX7, KCNJ4, LRRC8C, FGF4, PHLPP1, ZNF124, PTBP2, SNRPD1,
LOC100130458, LOC285819, ZNF286A, KRTAP4-4, C18orf54, ZNF519, AKAP9, SLC25A53, LOC728175, ZNF280C, H4C5, LOC286359, IGF2BP2-AS1, TASL, C4orf46, SPATA32, ZNF618, LRP5L, UBTD2, KCNJ16, ZNF704, LINC00445, ZNF891, AGTR2, H2AC17,
AR, DNMT3A, RIPPLY1, XCR1, BTBD1, HNRNPDL, TCL1A, LOC100505776, UBE3A, ZNF143, TTTY12, POGK, DIS3L, EIF4EBP2, SCN2B, ZNF510, SP1, ZNF669, PRL, VASH2, NGLY1, RCBTB2, DRC2, ALDH5A1, ZNF90,
CD96, ERG, CCSAP, KCNMB1, ZNF491, LAMP5, ZNF253, OR2L2, ZNF528, APBB2, EYA4, CREB1, USP34, TTC7A, KIF11, AMER1, GCM1, DHX15, NCBP1, R3HCC1L, SGSM3, NFYA, H2BC8, LAT2, OTOR,
MTR, SLC25A15, MED12L, BCL11A, LONRF1, PA2G4, LOC100506071, IGHD, ATF2, TTF1, AGXT2, DCP2, MS4A5, TMPO, H3C3, MAP3K19, DIPK2B, CAPSL, E2F5, HNRNPL, TIA1, UPF2, NRM, NCOA2, GSX1,
SP7, TRPC4, CCNF, ELOVL2, JAKMIP1, CCM2L, SYCP2L, ARK2C, SMAD1, NYNRIN, RFWD3, RCC2, KANK1, PSORS1C2, ZFY, ZNF252P-AS1, G3BP2, SCAI, PARP16, FANCA, TBC1D4, L3MBTL4, SSR4P1, DEPDC1B, ADGRA3,
GLDC, BEND5, TOP2A, PRPF38A, ZNF781, AURKB, LOC100506459, IRX1, DENND6A, CD101, KCNC3, HECW1, CENPH, SSBP2, CHD3, ARGLU1, BRCA2, NCAPH, CLEC5A, LOC100505853, STIM2, ELSPBP1, RSL1D1, ZNF785, SPTBN2,
HMGB3P1, LOC284632, KRTAP4-8, LOC286083, MS4A2, MEPE, SRRM1, MYRIP, TTBK2, MEX3C, ELOVL5, RNASEH2B, ABCB10, PIK3AP1, JADE3, HIRIP3, TRPM7, CBX3P2, GTSF1L, HMGB1

Low expression (283):
MRS2, CLN5, UBLCP1, IGHV3-7, SYS1, ANKRD35, SIDT2, FRMD7, ZBTB43, SLC35A4, RELL2, EIF6, FAM219B, LOC100289098, SMUG1, HSD17B3, RAB22A, BLCAP, CCDC112, HPF1, SNX3, ITPRID2, BLOC1S2, GARIN5A, EEF1AKMT2,
SLC75A1, MORN2, ATPAF1, LAMP2, FIG4, NT5DC1, TPCN1, CDC42BPA, HGSNAT, RIOX2, NT5C, SDHAF1, ABHD10, ACOT9, STX7, CRELD1, PORCN, SLC25A13, TLE3, ABCC10, EPN2, STK38L, TRIM39, GCH1, DHX32,
QSOX2, NR6A1, PSMD5, PCED1A, FAM174A, PRCP, SLC38A6, COA8, RARS2, NAPEPLD, ZNF274, UBC, TET2, TAMM41, TMEM128, STXBP5, PDXDC1, IFTAP, STIM1, AHI1, C1orf122, ZC2HC1A, USP11, RYK, TMEM106B,
ATP6V0A1, LACTB, ZNF518A, DAD1, TMEM168, SH3BP5, SPHAR, PINK1, ALKBH6, PRDM4, CYMP, TPMT, UNC13B, XPNPEP1, RAB4A, LMLN, HEATR6, STPG1, RTL8A, NSMF, OXSM, SHANK3, PIP4K2C, PRKAR2A, UPP1,
PIGG, EEF1AKMT1, CRIPAK, LGMN, LOC81691, RAD50, MELTF-AS1, SDSL, YBX3, CYSTM1, TCTN2, TCEAL4, ADCY8, BARX2, UTS2B, SEC11A, LMNA, GOLGA1, TMEM41A, GAK, SMIM15, RCAN3, ZNF594, SRXN1, CRABP1,
MRPL41, LRPAP1, PIGV, TCEAL1, MOCS2, VPS25, ZMYM6, RAB42, ATP6AP2, UQCR11, ZNF562, ALG2, CCDC91, FTH1, COQ6, AACS, GSX2, IFT20, MIR205HG, RPAP1, NMRK1, ERCC6, LOC100506082, BCAS3, CEBPB,
IFT172, ARHGDIG, YIPF1, TMEM59, ASTE1, NDFIP2, PANX2, ITPRIPL2, FAM174C, TPRG1L, ARHGEF3, SLC35B2, GRN, MTIF2, WDR83OS, ASPSCR1, FLJ21369, EVI5, CLBA1, RIN2, TMEM9B, ATP6AP1, ATP6V0C, HNF1A, FDX2,
TMEM185B, TM4SF20, EMC7, CNPY2, MAP3K9, BRSK2, MINPP1, KRTCAP2, ANXA5, BRD3OS, DNTTIP1, FUCA1, SUMF1, ATP6V0E1, LONP2, PLEC, MTX2, DYRK1B, UGGT2, PIGT, TMEM175, REEP6, IRF2BPL, PATE2, PLOD3,
RHPN2, PDLIM5, CST5, MRI1, PLA2G12A, TXNDC15, SLC35E1, PTS, KLF10, AMZ2P1, IFT43, CAPN5, UNC50, DTWD2, GNPTG, EMC4, SDC4, ZDHHC21, AGR2, TOR1B, C11orf24, GK5, MKRN7P, COQ3, SIGLEC5,
MAP3K13, ZDHHC23, RNF121, SERINC1, DTD1, HOXB4, PHLDA2, TRIB3, STX18, YIPF4, AMZ2, TCAM1P, FCHO2, COG1, PDIA5, RBBP8NL, TM2D2, ENTPD7, PMM1, HES1, TIRAP, ISCU, SELENOW, ASL, LHX1,
STX4, POGLUT3, SDF4, COMMD8, B9D1, MRFAP1, MAN2B2, BLVRA, KCNF1, OAZ3, KIF3B, CLCN7, RAB3D, EXD2, MORC4, CIDEC, TRMT5, NCKAP1, TNFRSF4, YIF1A, SKAP2, DCLRE1A, DBNDD1, MFSD1, PBDC1,
TMUB2, EMC3, MAFG, THBS2, PCNX2, ZBTB38, ATG5, AKTIP
